Gene list: MPT_INCREASED_HEPATOMA_INCIDENCE
Species: Mus musculus
Database: MSigDB 2026.2.Mm, tumour phenotype ontology
Description: greater than the expected number of malignant tumors composed of neoplastic liver cells in a specific population in a given time period
Exact source: MP:0010264

Members (17):
Acox1, Ahr, Aurka, Brca1, Cat, Ccng1, Cdc20, Dna2, Fah, Fancm, Nf1, Rbm38, Sav1, Socs1, Srpx, Tnk1, Usp44
